Organism: Homo sapiens
Source: Harmonizome dataset CTD Gene-Disease Associations
Set type: disease
Association: gene-disease associations by manual literature curation
Measurement: association by literature curation

Genes (71):
SCN8A RPL27A CASP3 BAX CYP3A4 TNF VEGFA BCL2 HMOX1 ABCC1 IL6 CASP7 JUN TP53 ABCB1 NOS2 FOS SOD2 MYC ALDH1A1 PARP1 CAT FAS MAPK1 TXNRD1
CDKN1A DDIT3 RELA NFKB1 GADD45A CDKN1B ABCC3 BCL2L1 MAPK3 PLA2G4A GSTP1 KCNH2 CASP8 IGF1 NQO1 TGFB1 BDNF PTGS2 TYMS S100A4 NRP1 H2AX AKT1 CYP2C8 GJA1
CYP2E1 MCL1 CEBPB EGR1 MCAM CXCL8 TNFSF10 PPARG NFKBIA CFLAR CDK2 BRCA1 EGFR MMP2 ERBB2 CCND1 ID2 CD44 COL1A2 SLC22A7 TNFRSF10B

Gene set: Cerebellar Ataxia
A cerebellar disease characterized by ataxia originating in the cerebellum. (Human Disease Ontology, DOID_0050753)
Link: http://ctdbase.org/detail.go?type=disease&acc=MESH:D002524
